Organism: Homo sapiens
Source: LncTarD

Positively regulated targets (5):
- CDCA7 (cell division cycle associated 7): Colorectal cancer, ceRNA(miR-302e), cell proliferation(+);cell migration(+);cell invasion(+);apoptosis process(-); PMID 31332696
- HNRNPK (heterogeneous nuclear ribonucleoprotein K): Glioblastoma, ceRNA(miR-129-5p), cell proliferation(+);cell invasion(+);cell growth(+);apoptosis process(-); PMID 32585241
- SOCS6 (suppressor of cytokine signaling 6): Periodontitis, ceRNA(miR-142-3p), inflammatory response(-); PMID 31144533
- VEGFA (vascular endothelial growth factor A): Intracerebral hemorrhage, ceRNA(miR-6838-5p), cell proliferation(+);cell invasion(+);apoptosis process(-); PMID 34902342
- WEE1 (WEE1 G2 checkpoint kinase): Non-small cell lung cancer, ceRNA(miR-140-5p), cell proliferation(+);cell migration(+);cell invasion(+);cell autophagy(+);chemoresistance(+); PMID 32534055

Regulator (lncRNA or gene): FGD5-AS1 (FGD5 antisense RNA 1)
